Organism: Homo sapiens
Source: Enrichr library Elsevier Pathway Collection
Set type: genes taking part in a curated pathway
Resource: http://www.transgene.ru/disease-pathways/

Genes (57):
- CR1 (complement C3b/C4b receptor 1 (Knops blood group))
- CDC42 (cell division cycle 42)
- PXN (paxillin)
- MMP9 (matrix metallopeptidase 9)
- BCAR1 (BCAR1 scaffold protein, Cas family member)
- PRKCZ (protein kinase C zeta)
- ICAM2 (intercellular adhesion molecule 2)
- ITGB2 (integrin subunit beta 2)
- SYK (spleen associated tyrosine kinase)
- MADCAM1 (mucosal vascular addressin cell adhesion molecule 1)
- ITGAL (integrin subunit alpha L)
- NFKBIA (NFKB inhibitor alpha)
- ITPR1 (inositol 1,4,5-trisphosphate receptor type 1)
- CXCL8 (C-X-C motif chemokine ligand 8)
- SELE (selectin E)
- ITGB3 (integrin subunit beta 3)
- PRKCA (protein kinase C alpha)
- PTK2 (protein tyrosine kinase 2)
- BAIAP2 (BAR/IMD domain containing adaptor protein 2)
- BTK (Bruton tyrosine kinase)
- MAP2K1 (mitogen-activated protein kinase kinase 1)
- CYBB (cytochrome b-245 beta chain)
- NCF2 (neutrophil cytosolic factor 2)
- PLCG1 (phospholipase C gamma 1)
- GNAI1 (G protein subunit alpha i1)
- PDPK1 (3-phosphoinositide dependent protein kinase 1)
- MAPK1 (mitogen-activated protein kinase 1)
- NCF1 (neutrophil cytosolic factor 1)
- TNS1 (tensin 1)
- VCL (vinculin)
- PLCB1 (phospholipase C beta 1)
- PRKCD (protein kinase C delta)
- ACTN1 (actinin alpha 1)
- IQGAP1 (IQ motif containing GTPase activating protein 1)
- SELPLG (selectin P ligand)
- MAPK3 (mitogen-activated protein kinase 3)
- CD34 (CD34 molecule)
- FPR1 (formyl peptide receptor 1)
- MME (membrane metalloendopeptidase)
- SELP (selectin P)
- SELL (selectin L)
- CYBA (cytochrome b-245 alpha chain)
- NCF4 (neutrophil cytosolic factor 4)
- WASF2 (WASP family member 2)
- RAC1 (Rac family small GTPase 1)
- FCGR2A (Fc gamma receptor IIa)
- ITGB1 (integrin subunit beta 1)
- ITGA9 (integrin subunit alpha 9)
- MAP2K2 (mitogen-activated protein kinase kinase 2)
- ICAM1 (intercellular adhesion molecule 1)
- ITGAM (integrin subunit alpha M)
- TLN1 (talin 1)
- CXCR2 (C-X-C motif chemokine receptor 2)
- RAF1 (Raf-1 proto-oncogene, serine/threonine kinase)
- VCAM1 (vascular cell adhesion molecule 1)
- VAV1 (vav guanine nucleotide exchange factor 1)
- PRKCB (protein kinase C beta)

Gene set: Neutrophil Activation via Adherence on Endothelial Cells
